Organism: Drosophila melanogaster
Source: Alliance of Genome Resources curated wild-type expression

Genes expressed here (1):
- dpr10 (defective proboscis extension response 10): (embryonic stage 16, in situ reporter) PMID:30714906; (embryonic stage 17, in situ reporter) PMID:30714906; 2 more

Further genes annotated to more specific terms (9):
caps, fray, mtSSB, nau, Ptx1, rost, shakB, side-IV, Tl

Structure: ventral oblique muscle 6
The sixth dorsal-most ventral oblique muscle, found in embryonic/larval abdominal segments 2-7 only.
Identifier: FBbt:00058449
Synonyms: A2-7 ventral oblique muscle 6; abdominal ventral oblique muscle 6; muscle 17; muscle 17 - ventral external oblique; VO6
Parent terms: is a A1-7 ventral oblique muscle; part of larval abdominal segment A2-7
Child terms with annotated genes: muscle cell of ventral oblique muscle 6 (9); abdominal 2 ventral oblique muscle 6 (3); abdominal 7 ventral oblique muscle 6 (3)
